Gene list: PMC2763133-729876.f1.xls-ROSI Down 2-Gene Symbol
Species: Homo sapiens
Database: Enrichr library Rummagene signatures
Study: PMC2763133
Set type: gene sets mined from supplementary tables of open-access papers
Resource: https://rummagene.com/

Labelled down (860):
KRIT1, BARD1, PANK2, CENPM, FXR1, PRUNE1, PMPCB, ZNF395, ASAP2, KHDRBS1, VPS26A, PAFAH1B1, DEGS1, DCUN1D4, APOBEC3F, SLC25A15, ALDH7A1, GAPVD1, TBCB, PSMC5, GALNT1, UBE3A, LEF1, RABGGTB, GTF2H1,
FZD5, FARSA, APOBEC3H, ANXA4, RRP15, STXBP6, YY1, NSD2, FOXM1, EXOSC2, TSC2, PITRM1, MPHOSPH8, WBP11, STON1, SAMD4A, KIZ, MCTS1, MYCBP2, MDFIC, BNIP1, CUL2, MIEF1, CDK8, BLVRA,
CSE1L, COMMD4, KIF2C, SLC39A4, POLR1G, NME7, DDX23, HSPA4, BABAM1, TCFL5, SNRPD3, ZCCHC10, MELTF, CDC45, COPS2, PPIE, SMC2, MAPK1IP1L, TNKS2, NAGA, PREPL, DNAJC6, FH, BRCA2, GNAI3,
BBS4, KIF18A, HACD1, NSMCE4A, TNS3, H1-0, GINS1, PPAT, PSMA7, USP39, VCAN, PIK3CA, CLTB, MRPS33, PSMC3, YES1, RUVBL1, RFC1, CIRBP, H2AX, XRCC4, CCDC169-SOHLH2, STK32B, TEAD4, PPCS,
PYGO1, TFAM, U2SURP, PPM1B, COMMD8, NUP93, LSM14A, RFC5, ART3, PIN4, MRPL35, RPIA, HEBP1, UQCRB, FBXO5, PLSCR1, LYN, RAB27A, PCCB, CPSF6, CACYBP, PDLIM3, WDR41, DSCC1, FAM111A,
B9D1, RAB14, PEX2, RPUSD2, PAWR, XPO1, ISG20L2, CLINT1, BUB3, MTG1, XYLT1, HSPA13, MYLIP, NASP, GRPEL1, ZC3H13, BTBD1, EIF3D, OSGEPL1, METTL13, SLC47A1, COQ9, PHLDA1, DEPTOR, IFT122,
FYN, LACTB2, SH3YL1, RNASEH2A, PDCD4, VRK3, RRM1, KDM4E, MAPK6, GEMIN4, RBM10, SHCBP1, CYP20A1, POT1, RBM15, ATR, CDK5, FEN1, TBC1D31, HUS1, BIN1, CDK4, TSN, SV2A, PCLAF,
PLCB1, KIF23, ADD3, RRM2, TRAP1, DLGAP5, MRM2, H2AZ2, AP1S2, RNF220, QPCT, EIF2AK1, SLC1A4, RNF113A, PTPN11, SUMO3, CEP57, GCH1, CENPE, BUB1, IRX5, GOSR1, SCPEP1, CELF2, MCM5,
UBE2K, PIGC, RRAGD, RPS6KA5, PRPF6, RBM25, PCNA, CIT, CUL4B, MAP3K4, DGUOK, FBXW2, INTS14, LPL, GLRX5, CYP27A1, TERT, PIGF, EPRS1, MELK, NAP1L1, CREM, NAE1, ASAP1, TOR1AIP1,
TTC3, ECI1, UBAP2L, APOBEC3G, DMAC2L, DDR2, EIF4ENIF1, RETREG2, HP1BP3, ENSA, CSNK2A3, BCAS2, RAD23A, CDYL, TSPAN3, BCL2L1, TRIM23, SLC7A11, HEMK2, CFAP20, TRIM14, XRCC5, TUSC3, CYB5R2, ZDHHC11B,
LMBRD1, REV3L, UBP1, TRRAP, TRMT1L, QKI, BNIP3, SEH1L, TIPRL, RITA1, SGCD, PLK4, NTAQ1, RASGRP1, SERP1, CRELD2, KLHL27, SOX4, GSPT1, VRK1, RFC4, NEMP1, COIL, KLHL22, KDM4B,
DSG2, CLNS1A, HMGN1, DDX47, CADM1, FGF13, RAPGEF2, TOMM70, TOMM22, PCTP, ELOVL6, MAFB, ECPAS, TDP2, DSN1, NFATC2IP, ADH5, TUBD1, OGDHL, CORO1C, ALDH5A1, C2CD5, SNX4, NCAPG2, PSIP1,
ESRP1, RMI1, DDX24, EYA1, PSMC2, PTBP1, TMEM14A, KIF14, FOLH1, ASPH, CYRIB, ATP5MG, GINS2, GALNT12, TUBGCP3, RNF13, POP5, USP18, SDHC, ATP1B1, SYNM, SSX2IP, NUP37, NCAPH, RPN2,
HMGB2, POLE2, SMARCA4, LRRC40, GATB, MGAT2, DHFR2, SF3A1, ZC3H14, STYXL1, PCYOX1, UTP14A, STAT1, STX7, FBL, PAICS, MMUT, RPA1, LSM5, KATNB1, TFDP2, ZNF148, DHRS7, SCARB2, SUB1,
CA12, UBE2L5, MRPL4, UBE2D2, STIP1, DNPH1, TMPO, MT1X, INVS, UGT8, FKTN, CAPN3, DYRK1A, NUCB1, MXI1, IMP3, BRWD1, FANCI, ARL3, MAGOH, RAD1, TRAPPC2L, PECR, ANKRD46, CHEK1,
TMCO1, CSGALNACT1, KRCC1, PIGK, MSRB2, TFAP2A, ZNF880, RABGAP1, BRAP, CCNA2, GOLGA4, NOL3, MRE11, PHTF2, UTP6, GGNBP2, SMNDC1, TMEM33, PEX1, ASPM, PELI2, TOPBP1, MTRR, EFNB3, MCM2,
AKAP7, SWAP70, SNX17, RAB3GAP2, DDB2, NET1, CLPTM1, RPA3, CEP55, HSD17B12, MSRB1, PRPF4, SLC39A6, TAF12, TMEM106C, GALNT7, RARS1, PPM1D, CCNF, ZC3H15, ZIC1, PMAIP1, RAD51C, BCHE, APP,
USP1, IVNS1ABP, TRAF3IP2, ATMIN, AURKA, CBX5, TNFRSF21, NUDT1, SMPDL3A, TUBG1, DHPS, CDC37, CREB3, VBP1, ZWILCH, PPWD1, PEF1, MYO6, GOLM1, POLR2I, NPTX2, ITFG1, CREB1, PUM1, LARP4,
POLR2E, EMC1, STARD7, PPP1R8, DBT, TAPBPL, HOXB7, STON1-GTF2A1L, HIRIP3, FOLH1B, NCAPG, EXOSC7, MTHFD2, AGA, ADA, ALDH6A1, ZWINT, PRC1, SMARCA2, TRIM37, PLSCR4, RAB2A, PNN, PDHB, PDS5A,
ODC1, PLOD2, SKA1, FJX1, PLK1, ARMC1, IFIH1, MT2A, DAZAP2, OARD1, TSFM, TMEM106B, ATF1, STEAP1, LANCL1, PSMA2, EXOSC4, STEAP1B, ETV5, CAMLG, CEP68, RPA2, SNX2, CYFIP2, SNRPA,
CEP170, MECR, MRPL57, BCL2A1, NAB1, ZBTB43, UBL3, REEP1, MOAP1, DHX8, MITF, SACM1L, RAD54B, ASNS, SP100, NETO2, RNF141, INPP5F, SNAP23, ARID1A, BFSP1, RAB38, RIPK4, FOXJ3, RFC3,
WDR59, CUL5, TSG101, BAX, NUP155, SLC47A2, PRPF19, NPAT, HMMR, SERBP1, AP5M1, IL12RB2, HGF, ZBTB18, ATP6V1E1, CRIPT, PPP1R7, KIF15, CAND1, RECK, TFRC, SHMT1, POLA2, NUP85, IFT81,
FBXO21, SLC30A9, TOP2A, PKNOX1, DCXR, CEP63, PPP3CA, HNRNPH3, ITM2B, TLE1, SIDT2, PODXL, RACGAP1, IPO7, WLS, MACROH2A1, ZEB1, SLC24A1, PIK3R3, KLHDC3, ATAD2, CTBP2, DHFR, HACD3, NPRL2,
PKP4, RIOK3, MAP9, RAD51AP1, BFAR, GABPB2, ST3GAL6, ARHGDIA, PALLD, CHMP5, GOLPH3L, CD2BP2, ZNF292, DLG1, GALNT14, ACOT9, CASP6, KCNMA1, SURF1, PIKFYVE, UCHL5, KIF2A, MYB, BIRC5, ACAT2,
GSN, RCHY1, DUT, SLC35A5, GYG1, EMC9, NEDD9, CHAF1A, CSTF2T, SNRPF, CENPN, COPA, GPSM2, PARVB, TMEM41B, MSH6, SASH1, PSMA3, PRIM1, GTSE1, PPA1, PLCB4, GLG1, GRK5, GAD1,
PDLIM5, VDR, MRPS16, CDC42EP3, FABP7, INTS7, NDUFV1, DHRS7B, PRKCZ, EPS8, MTMR2, MRPS34, SEC23B, UTP14C, RO60, CAMTA1, GEMIN6, CENPU, SOHLH2, KLHL23, ATP5MGL, RNF167, ADI1, WASHC3, PAIP1,
MAP2K5, RAB11FIP2, CETN3, PRPF40A, RAD17, DTL, ADSL, DEK, DHX9, ST7, IARS1, NUP98, PBK, PICALM, KIF18B, POLA1, NKTR, RBBP8, GSS, DDX17, KLHL7, NOL8, SKP2, FOXO3, ERG28,
URB1, PATZ1, DDX18, PRPSAP2, STAG1, PPP4C, MREG, CSNK2A1, TTK, SP3, NELFE, RPL22, BUB1B, APPBP2, INSIG2, HEY1, HAPLN1, TMX2, NCBP1, PSMD10, LAMP2, PRMT5, MCM4, MPDZ, RAI14,
GGH, RPF1, PSAT1, TMX4, WEE1, PAPOLA, WAPL, CDC5L, VEZF1, IDS, RAP1GDS1, NDC80, GJB1, ABAT, APOBEC3D, RXYLT1, NUDT21, SKIC3, SLC35E3, SRSF7, LRPPRC, ANP32B, UBE2L3, PGK1, MBD4,
INTS9, MTCH2, KIF1B, PALS1, IL1RAP, HMGN3, TAF5, ATG12, KIFAP3, DZIP3, N4BP1, PTCD2, TCEA1, LAMA4, SLC29A1, ARRB1, NR3C1, NEK9, FEZ2, PGRMC1, ZFR, GHR, ABCB7, CDC25A, LPCAT4,
APOBEC3B, PDE6D, DERL1, NCAPD2, GMPS, DXO, ENPP1, ZDHHC11, PHGDH, WDHD1, ORC4, KDM4F, FLOT1, NUSAP1, SLC1A1, BTBD2, INPP4B, CMTM6, BABAM2, KDM4D, NELFA, URI1, GPR37, DNAJC2, SEC23IP,
HSPE1, QTRT1, WSB1, HS2ST1, POGK, SPDL1, MCM10, CLOCK, CEP76, CBFB, TFAP2B, SPCS2, FAM149B1, EED, BICRAL, HNRNPAB, ZNRD2, LIMCH1, SLC35A3, GMDS, PSMB8, TPM1, GNB5, DDX50, USP14,
HIGD1A, PSMD4, MCAT, MNS1, EBAG9, CDC6, RAPGEF5, RNF130, SMARCD2, MCM7, HNRNPA3, SYNCRIP, SPATA6, MLST8, CYBRD1, NAT10, AKAP1, PAM, CENPA, IRF2, ST8SIA1, USP48, PDE4B, DCP2, PRKAR2B,
OAT, MTIF2, PLPP3, NMI, PPIG, AGK, JTB, QRSL1, ANTXR1, CD47, SMC4, HK2, TCF7L2, LPGAT1, COX15, CXADR, TMEM97, EPM2AIP1, SLC35A1, KPNA3, USP41P, SYT17, RBM22, RNF41, GPM6B,
HEY2, ARHGAP6, UBXN4, CCNE2, NUP62, ABCD3, NXN, CIAO1, MRTO4, LSM4
